GO term: phosphorylase kinase complex
Species: Macaca mulatta
Database: Gene Ontology annotations
Description: An enzyme complex that catalyzes the phosphorylation of phosphorylase b to form phosphorylase a.
Identifier: GO:0005964
Parent terms: is a serine/threonine protein kinase complex; part of cytoplasm
Aspect: cellular component
Evidence codes: IBA biological aspect of ancestor; IEA electronic annotation

Genes annotated directly (5):
- PHKA1 (phosphorylase kinase regulatory subunit alpha 1): part of, IBA; IEA
- PHKA2 (phosphorylase kinase regulatory subunit alpha 2): part of, IBA
- PHKB (phosphorylase kinase regulatory subunit beta): part of, IBA; IEA
- PHKG1 (phosphorylase kinase catalytic subunit gamma 1): part of, IEA; IBA
- PHKG2 (phosphorylase kinase catalytic subunit gamma 2): part of, IEA; IBA
